# GO0016572 histone phosphorylation

Organism: Mus musculus
Source: miEAA, miRWalk GO mature

microRNAs (5):
mmu-miR-17-5p, mmu-miR-30e-5p, mmu-miR-103-3p, mmu-miR-324-3p, mmu-miR-425-5p
